Organism: Homo sapiens
Source: miEAA, miRTarBase mature

microRNAs (21):
- hsa-miR-1249-5p
- hsa-miR-1321
- hsa-miR-149-3p
- hsa-miR-26b-5p
- hsa-miR-4433b-3p
- hsa-miR-4510
- hsa-miR-4728-5p
- hsa-miR-4739
- hsa-miR-4756-5p
- hsa-miR-488-3p
- hsa-miR-5681a
- hsa-miR-6127
- hsa-miR-6129
- hsa-miR-6130
- hsa-miR-6133
- hsa-miR-6730-5p
- hsa-miR-6785-5p
- hsa-miR-6797-5p
- hsa-miR-6883-5p
- hsa-miR-7106-5p
- hsa-miR-766-5p

microRNA set: KCNA5
